glycerophosphate shuttle (GO:0006127)
Mus musculus, miEAA, GO Annotations indirect mature

microRNAs (1):
- mmu-miR-103-3p
